# skeletal muscle cell differentiation

Organism: Rattus norvegicus
Source: Gene Ontology annotations
Aspect: biological process
Evidence codes: IBA biological aspect of ancestor; IEA electronic annotation; IEP expression pattern; ISO sequence orthology; ISS sequence or structural similarity

The process in which a relatively unspecialized cell acquires specialized features of a skeletal muscle cell, a somatic cell located in skeletal muscle.

Genes annotated directly (10):
- Eef2 (eukaryotic translation elongation factor 2): involved in, IEP PMID:16682826
- Myog (myogenin): involved in, IBA
- Myod1 (myogenic differentiation 1): acts upstream of or within, ISO | involved in, IBA; ISO
- Klhl41 (kelch-like family member 41): involved in, ISS; ISO
- Mylk2 (myosin light chain kinase 2): involved in, ISO
- Myf5 (myogenic factor 5): acts upstream of or within, ISO | involved in, IBA
- Lemd2 (LEM domain nuclear envelope protein 2): involved in, IEA
- Egr2 (early growth response 2): acts upstream of or within, ISO | involved in, ISS; ISO
- Ngfr (nerve growth factor receptor): involved in, IEP PMID:16723531
- Myf6 (myogenic factor 6): acts upstream of or within, ISO | involved in, IBA

Genes annotated directly: acts upstream of or within, ISO (42):
Ankrd1, Ankrd2, Ankrd33, Asb2, Atf3, Bcl9, Bcl9l, Btg2, Cited2, Cops2, Dmrta2, Egr1, Emd, Eomes, Fos, Foxn2, Gtf3c5, Heyl, Hivep3, Hlf, Hmg20b, Klf5, Lemd3, Maff, Med20,
Mef2c, Mef2d, Myc, Notch1, Nr4a1, Pax5, Phox2b, Rb1, Sap30, Scx, Smyd1, Snw1, Sox11, Sox8, Vax1, Wnt3a, Zfp689

Further genes annotated to more specific terms (14):
Klhl40 B4galnt2 Cdon Selenon Megf10 Six4 Fktn Nfix Ppif Pax7 Fkrp Large1 Mstn Col6a1

Identifier: GO:0035914
Parent terms: is a cell differentiation; part of skeletal muscle tissue development
Child terms with annotated genes: skeletal muscle satellite cell differentiation (8); skeletal muscle fiber differentiation (8)
